Relations of Homo sapiens CLDN17 in curated interaction databases, through Pathway Commons

CLDN17 interacts with HNRNPA2B1 (IntAct/BioGRID) [PMID 30021884]; LNX1 (BioGRID) [PMID 22889411]; SOD1 (IntAct/BioGRID) [PMID 29128334]; ZDHHC6 (BioGRID) [PMID 33961781].